TNIK (TRAF2 and NCK interacting kinase)
Homo sapiens, KEA3, GTEx.coexp library

Content: genes co-expressed with the kinase across GTEx samples

Co-expressed genes (300):
A1BG-AS1, ABAT, ABHD8, ABI2, ACBD7, ACSL6, ADCY2, ADCYAP1R1, ADGRB1, ADGRB2, ADORA1, AGAP1, AGPAT3, AGPAT5, AHCYL1, AIFM3, ALDH5A1, ALDH6A1, ALDOC, AMER2, AMOT, AMZ1, ANKS1B, APC2, AQP4,
ARF3, ARHGEF26-AS1, ARL3, ARNT2, ARPP19, ASB3, ASF1A, ASIC1, ASPHD1, ASPNAT, ASRGL1, ASTN1, ATP1A2, ATP1B2, ATPAF1, B3GALT1, BAALC, BAIAP2-DT, BCAN, BEX4, BRD3OS, BRINP2, BRINP3, C18orf32, CA11,
CABLES1, CACNG4, CADM2, CASKIN1, CCDC106, CCDC88A, CDH20, CDH4, CDIP1, CELF5, CHST1, CHST10, CIT, CPE, CPNE6, CRB1, CRB2, CSAG1, CSMD3, CSPG5, CST3, CTNNA2, CTNND2, CTXN1, CYP46A1,
DCLK2, DDAH1, DIPK1C, DISP3, DLGAP3, DLL3, DNAL1, DRC11, DSCAM, DTNA, DYNLL2, EFR3B, ELFN2, ELOVL2, ENHO, ENKUR, ERBB4, ERI3, ETNPPL, FAM107A, FAM168A, FAM169A, FAM171A1, FAM171B, FAM181B,
FAM184A, FAM217B, FBXL16, FBXO2, FMN2, FOXG1, FSD1L, GABBR1, GABRA2, GABRA4, GABRB1, GABRG1, GAREM2, GDF1, GDF11, GET1, GLUD1, GNAO1, GNG7, GPC5, GPM6A, GPM6B, GPR27, GPR37L1, GPR75,
GPR85, GPRC5B, GRID1, GRIK4, GRM3, HABP4, HAGHL, HCN2, HDAC11, HDDC2, HEPACAM, HHIPL1, HSPBP1, IL17D, ITM2C, ITPK1, JAKMIP1, KBTBD11, KCNF1, KCNIP1, KCNJ10, KCNN3, KCTD17, KIAA0319, KIF1B,
KIRREL3, LANCL2, LARS2, LGI1, LHFPL3, LHX2, LIN28B-AS1, LINC00499, LINC01114, LINC01998, LINC02123, LINC02282, LIX1, LMF1, LMTK3, LRP1B, LRRC3B, LRRC4B, LRRC7, LRRN1, LSAMP, LYPD1, MAGI2, MAP3K10, MAP6,
MAPK10, MAPK4, MED29, MEGF10, METRN, MIR9-1HG, MIR9-2HG, MLC1, MMD2, MRO, MT3, MTSS2, MZT1, NACC2, NCAM1, NCAM2, NCAN, NDP, NDRG2, NECAB2, NGRN, NIM1K, NKAIN3, NKAIN4, NLGN3,
NORAD, NPAS3, NR2E1, NRG3, NRSN1, NSG2, NTRK2, NTSR2, NUDT3, NWD1, OBI1-AS1, OLIG1, OLIG2, OMG, OSTM1-AS1, PAAF1, PALM, PANTR1, PCDH9, PCDHGC3, PCYT1B, PEA15, PHACTR3, PHLPP1, PHYHIPL,
PIANP, PITPNC1, PLPPR1, PON2, POU3F2, POU3F3, PPP1R16B, PPP2R2B, PPP2R2C, PSD, PSD2, PTN, PTPRZ1, RAB40B, RAB41, RANBP3L, RASL10A, RGS20, RIMS4, RLBP1, RNF157, RYR3, SALL3, SCD5, SCG3,
SERP2, SFXN5, SHISA7, SIK3, SIX3-AS1, SLC15A2, SLC1A2, SLC1A3, SLC1A4, SLC25A18, SLC25A23, SLC39A12, SLC6A1, SLC9A6, SLCO1C1, SLITRK2, SMIM45, SNN, SNPH, SNTG1, SNX32, SOWAHA, SOX1-OT, SOX2, SPATA2,
SPEF1, SRI, STK32C, STON2, STOX1, SYT11, TCEAL2, THRA, TMEFF1, TMEM229A, TNR, TP53BP2, TSPAN7, TTYH1, TUBB2B, UROS, VAC14-AS1, WASF3, WDFY3-AS2, WSB2, YJEFN3, YWHAE, ZNF428, ZNF710-AS1, ZNF853
